Organism: Homo sapiens
Source: Comparative Toxicogenomics Database

Marker or mechanism genes (3):
- CDKN2A (cyclin dependent kinase inhibitor 2A): PMID 37441092
- NF2 (NF2, moesin-ezrin-radixin like (MERLIN) tumor suppressor): PMID 37441092
- TP53 (tumor protein p53): PMID 37441092

Therapeutic target genes (1):
- TNF (tumor necrosis factor): PMID 2518282

Disease: Pleural Effusion
Identifier: MESH:D010996
